EHF (ETS homologous factor)
Homo sapiens, ChEA3 tissue library, liver

Content: genes co-expressed with the factor in samples of this tissue

Co-expressed genes (300):
LAD1, TSPAN15, MST1R, ITGB4, DDR1, BICDL2, EPS8L1, HID1, TGFA, ADGRF1, ADAP1, SGPP2, SH2D3A, B3GNT3, HS3ST1, BCAS1, TACSTD2, ELF3, WNT7B, WNT10A, CAPN8, TNFSF15, MUC1, GLB1L2, INAVA,
SYNGR2, IQCE, MFSD6, SLC52A3, C6orf132, DOK7, LLGL2, KRT19, RNF223, COX6B2, SSH3, SYT13, PMEPA1, MYO5C, TMBIM1, TNFRSF21, TMC4, TJP3, CANT1, ZPLD1, SLC44A4, DTX2, MISP, KCNC4, KLK6,
PRXL2B, CYB561, SPINT2, GALNT3, CAPN1, JUP, PLPP2, LIPH, IL20RA, MACC1, TMPRSS4, KRT15, BSPRY, TP53I11, TTLL10, ENPP5, B3GALT5, IQANK1, PCDH1, ARRDC1, TRPM4, TSPAN1, PRR15L, ILDR1, AP1S3,
ADAM15, KRT18, ANXA11, GIPC1, KLK10, RHPN1, EPN3, USP54, POF1B, FUT2, SMIM22, NHSL3, KRT8, PTK6, MLPH, ELMO3, CCDC9B, ERN2, UPK3B, ABHD11, TMEM54, CHMP4C, DUSP4, RP11-515E23.1, CLDN4,
ARHGEF16, MANSC1, ITGA3, HLA-K, LGALS3BP, MEGF6, FA2H, TSPAN14, BCL2L1, ARHGAP27, SACK1E, RASSF7, ANXA4, WNT7A, RHOF, RAB36, WWC1, RP11-347C12.3, CXCL1, PI3, PIAS3, PIP, SLC28A3, MALL, KLK11,
TM4SF1, TTC22, AACS, DMBX1, NCEH1, NCCRP1, SLC9A2, PLS1, CKMT1B, RASAL1, CCL28, KRT7, PPP1R14D, LPCAT4, SLC75A1, ANKRD22, ZNF114, UNC93B1, STX19, MICALL2, CKMT1A, SPDEF, BAIAP2L1, RNF39, GJB4,
CARNS1, KRT16, INF2, TNFRSF11A, LYPD6B, TBC1D30, DENND6B, ENTPD2, ELOVL1, CLDN7, GGT6, VILL, EPHA10, TRAK1, AP1M2, PLXNB3, C3orf52, NECTIN4, SLC37A1, WNK2, CRCT1, EVPL, S100A2, ATP8B1, EFNB1,
PSORS1C1, ARHGAP32, SFN, PPDPF, PLXNB2, CBLC, PRSS8, CORO2A, IL18, NPDC1, APLP1, SLC16A5, POTEKP, CLBA1, RAB25, ANXA3, KCNK5, NEK11, PLEKHA7, C9orf152, C6orf141, DIRAS2, FGD6, KRT8P5, ITGB8,
SDCBP2, HCG4B, OR10H1, LGALS3, RDH13, KRT19P1, PHGR1, VGLL1, C19orf33, SERINC2, KRT8P9, KRT8P13, DSTN, KRT8P17, P4HTM, ZNF488, TSPO, ATP13A2, IL2RA, SPRR1B, PHLDA2, AP4M1, VSIG1, PROSER3, EPHB6,
BCL2L15, CDCP1, ITPR3, CCDC24, DLG3, RP11-281P11.1, SLC6A14, BICC1, KRT80, HPCA, BAIAP2L2, TCF3, CASZ1, ZBTB7C, JAG2, KRT8P19, SEL1L3, GRB7, DBNDD2, CTB-102L5.4, TNFRSF6B, GPR35, LRRIQ1, CLCN2, KRT8P20,
PLAU, ATP2C2, PLA2G2F, RTBDN, CELSR1, KLK5, PCDHGA6, S100A6, RALGPS1, FRMPD3, MAPK13, KRT8P1, S100A11, KRT8P14, SMPD3, MROH6, CLTB, PAQR4, RERG, KDF1, KRT8P23, KRT8P3, PAQR5, BARX2, F3,
PGLYRP3, MMP28, FGFBP1, OR4C6, GPRC5A, CRACR2B, KRT8P18, CCNO, KRT6B, RAB19, CFL1, SERPINB1, FUT3, PKP3, LAMB3, MAL2, RP11-311D14.1, LRRK1, SCD5, AGRN, KRT8P37, CYP4F23P, PIP4K2C, KRT8P43, EPHX3
